# IKBIP

Organism: Homo sapiens
Source: Harmonizome dataset Pathway Commons Protein-Protein Interactions
Set type: interacting protein
Association: protein-protein associations from low-throughput or high-throughput protein-protein interaction data
Measurement: association by data aggregation

IKBKB interacting protein.  (NCBI Entrez Gene Database, 121457)

Genes (385):
AARS1 ABCD1 ACLY ACOT8 ACTG1 ACTG2 ACTN1 ACTN2 ACTN3 ACTN4 ADK AFG3L2 AGPAT5 AHCY AIMP1 ALAD ALDH18A1 ALDH1L2 ALDH2 AP1B1 AP2B1 AP3B1 APEH APP ARHGAP4
ARHGEF2 ARHGEF7 ATAD1 ATAD3A ATAD3C ATG7 ATL3 ATP1A1 ATP1A2 ATP1A3 ATP1A4 ATP2A1 ATP2A2 ATP2A3 ATP2B1 ATP2B2 ATP2B3 ATP2B4 ATP4A ATP5F1B ATP6V1A ATP6V1B2 ATP6V1H ATXN10 AZGP1
BABAM2 BAG6 BPIFA1 BPIFB1 BUB3 BZW2 CAMK2D CAND1 CANX CAP1 CAPN2 CAPZA1 CARD9 CARS1 CAT CCT2 CCT3 CCT5 CCT6A CCT7 CCT8 CDC37 CDK1 CEP170 CEP55
CHI3L1 CKAP4 CLGN CLTC CNOT10 CNOT11 CNOT3 COLGALT1 COPA COPB1 COPB2 COPE COPG1 COPG2 CORO7 CPSF6 CPT1A CSDE1 CSE1L CSTF3 CTPS1 CTPS2 CUL4A CUL4B CYFIP1
CYFIP2 CYRIA CYRIB DARS1 DCTN2 DDB1 DDOST DHCR24 DHCR7 DHX15 DHX9 DLST DNAJA1 DNAJA2 DNAJC9 DNM1 DNM1L DNM2 DNM3 DOCK8 DPYSL2 DYNC1I2 DYNC1LI2 EEF1D EEF1G
EEF2 EFTUD2 EIF3B EIF3D EIF3F EIF3H EIF4A1 EIF4A2 EIF4G1 EIF4G3 ELAVL1 ELMO2 ERGIC3 ERLIN1 ERLIN2 ESYT1 ESYT2 EXOC5 FAF2 FAR1 FASN FBXO28 FBXO6 FDFT1 FKBP8
FLNA GALK1 GARS1 GART GFPT1 GFPT2 GMPS GNA12 GNA13 GNAI2 GNAI3 GNAL GNAO1 GNAS GNAT3 GRK2 GRK3 HADHA HADHB HARS1 HAT1 HEATR3 HNRNPA1 HNRNPA1L2 HNRNPD
HNRNPH1 HNRNPM HNRNPR HSP90AA1 HSP90AA2P HSP90AA4P HSP90AB1 HSP90AB2P HSP90AB4P HSP90B1 HSPA9 HSPD1 IARS1 IDH1 IDH2 IKBKB IKBKG ILKAP IMMT IMPDH2 IPO5 IPO7 IPO8 IPO9 ITGB2
KARS1 KCTD12 KDM1A KHSRP KIF5A KIF5B KIF5C KLC1 KNSTRN KPNB1 KTN1 LANCL1 LARS1 LCP1 LMAN2 LPCAT1 LPCAT2 LRPPRC LRRC8C LTF M6PR MAPK1 MARS1 MCM2 MCM4
MCM6 MOGS MSH2 MTA2 MYH9 MYO1E MYO1F NCAPG NCKAP1L NCSTN NDUFB6 NDUFS1 NEK9 NIBAN1 NOMO1 NONO NRDC NSF NUCLEOLIN OGDH OGDHL OLA1 OPLAH OTULINL OXA1L
PABPC1 PABPC3 PABPC4 PAICS PCBP1 PCBP2 PDCD6 PDCD6IP PDHA1 PDHB PDIA6 PFKL PFKP PHGDH PLAA PLIN3 PLOD1 PLS1 PLS3 POLD1 PPA2 PPP1CA PPP1CB PPP1CC PPP2CB
PPP2R2A PPT1 PRKACA PRKACB PRKAG1 PRKCD PRKDC PRMT1 PRMT5 PRR4 PSMC3 PSMC4 PSMC5 PSMC6 PSMD1 PSMD11 PSMD12 PSMD13 PSMD14 PSMD2 PSMD3 PSMD6 PSMD7 PTK2B QARS
RACK1 RARS1 RBBP4 RNH1 RNPEP RPLP0 RPS6KA1 RPS6KA2 RPS6KA3 RPUSD4 RRM1 SART3 SCAMP3 SCCPDH SCFD2 SCYL1 SDHA SEC23B SEC63 SERPINB8 SERPINH1 SF3A1 SFXN2 SFXN3 SH3BP1
SLC1A5 SLC25A12 SLC25A13 SLC25A24 SLC3A2 SLC7A5 SMARCB1 SPAG5 SQOR SRPRA SRSF5 STAT3 STXBP2 SUN2 SURF4 SYNCRIP TARS1 TCN1 TECR TIMM50 TMED4 TMPO TNPO1 TNPO2 TPP1
TRAP1 TRIM28 TRIP13 TSG101 TUBAL3 TUBB1 TUBB3 TUBB4A TUBB8 TUFM UBA1 UBA7 UBC UBE3C UQCRC2 USP15 VARS1 VCL VCP VDAC2 VPS28 VPS35 VPS37C WASHC5 WDR77
WFDC2 XPO1 XPO4 XPO7 XPOT XRCC4 XRCC5 XRCC6 ZMPSTE24 ZWILCH

Link: http://www.ncbi.nlm.nih.gov/gene/121457
